# Tlx1 (T cell leukemia, homeobox 1)

Organism: Mus musculus
Source: TFLink, small- and large-scale evidence

Targets (334):
Zfp784, Dmac1, Cdsn, Hsph1, Cenpc1, Phb1, Son, Dmtf1, Scmh1, H2ac13, Eif4e, 9430015G10Rik, Chchd4, Dusp6, Tex14, D7Ertd443e, H4c1, Dtx4, Erlin1, Ubald2, Ccn1, Cdca8, Gart, Khdrbs1, Prr11,
Pds5a, Ssbp3, Airim, Rassf1, Zfp84, Vcam1, H2ac6, Gjb4, Git2, Pcm1, Slc39a9, Ddx23, Rnaseh2c, Rad54l, Rmdn1, H2ac11, Trmt10b, Maf1, Tmem43, Rtn3, Mmachc, Rptor, Gm16253, Dock9, Tln1,
Smim13, Zfp322a, Vps53, Ndufs7, Heatr5b, Ccnl1, H2ac7, Six4, Clpb, Pemt, Pprc1, Nedd8, Calcoco1, Mrm1, Ranbp10, Fut10, Ssbp1, H2ac23, Patl1, Lhx9, Fbxo48, Dcaf12, Rpia, Spag9, Tspyl1,
Abl2, Pdgfrb, Pomgnt1, Inip, H2ac4, Mtx1, Zmpste24, Eef1akmt1, Ddx24, Arid5b, Stradb, Fyco1, Arfgap2, Cdk11b, Maskbp3, Zmym6, Tsnaxip1, Herpud1, Mis18a, Lgmn, Fblim1, Nop14, Ighmbp2, Ing3, Ets1,
Ndc1, Casq1, Crls1, Mrpl2, Adamtsl4, Cd63, Grk4, Rrm2, Svbp, Mettl23, Iftap, Gpatch11, Liph, Prss46, Etv1, Gm12258, Gm17455, Pdia4, Serpinb6b, Endod1, Notch1, Dbt, Timm13, Dhcr7, Prmt6,
AU041133, Ston1, Meis1, Usp5, Mrpl21, Cenpu, Ggps1, Tmem115, Gli3, Cdk5rap1, Sumo3, Cdca3, Bnc2, Ska2, Rnf185, Gm5444, Alkbh5, Tra2a, Psmc4, Os9, Spry1, N4bp2l2, Gtpbp1, Echdc3, Fitm2,
Gsk3a, Rangap1, Rrm1, Clcf1, Cactin, Dmap1, BC025920, Nnt, Parg, Timm23, Ccdc146, Smarcal1, Fgl2, Smad3, Elk1, Sclt1, Gpr149, Tec, Ttc1, Tle1, St3gal2, Zfyve1, Dph5, Smyd2, Nudt13,
Fam50b, Tmcc2, Cldn12, Dnaja2, Enthd1, Ankmy1, Ccar2, Arv1, A630023A22Rik, Ccp110, Zfp106, Kif1b, Zfp36l1, Il1r1, Ttc13, Kdm3a, Erh, Rpgrip1l, Meis2, Klc4, Kcnab1, Tcf7l2, Fam185a, Ube2i, Ltbp1,
Bet1, Zfp938, Hmbox1, Setmar, Invs, Krr1, Ap1m1, Crtc2, Ccnk, Mad1l1, Cdc16, Krt80, Prkar2a, Mei4, Nsd3, Ccdc191, Akt2, Rbm25, Col5a1, H2ac22, Cnksr3, Fbxw7, Brpf1, Inpp5b, Hoxb9,
Ccnd3, Gtpbp2, Rasa4, Maf, Gtf3c6, Setd3, Tmem232, H6pd, Lsm14b, Gzmk, Ppp6c, Ints9, Banp, Stoml2, Slc45a4, Esrra, Smurf1, Ttc14, Nup153, Ccn2, Stk40, Abl1, Kbtbd7, Adnp2, Poc1a,
Ap2m1, Arid4b, Qtrt2, Bicdl2, Mogat1, Rnf181, Ncln, Dhx35, Prpf4, Etfb, Tle4, Inava, Ric8b, Arhgap22, Pyroxd1, Ifrd2, Nav3, Cab39l, Pax8, Tent2, Vbp1, Cuedc1, Atn1, Wnk1, Nbas,
Bub1b, Zfp963, Otx1, Tlcd2, Kdm8, Ccdc163, Zbtb45, Unk, Dhx33, Nqo2, Aprt, Snrnp27, Gpcpd1, Col27a1, Creb3, Tdg, Erp44, Eps8, H2ac8, Dock6, Cald1, Cdc26, Sertad2, Phf12, Disp1,
Rdh5, Sharpin, Fto, Luc7l, Pelo, Gmpr2, Strn3, Bub3, Psmb6, Ehmt2, Ankhd1, Hist1h2ap, Prcc, Tusc2, Msh5, Baalc, Nfyc, Zfp386, Bahcc1, Ldhb, Cnot1, Uxs1, Trappc3, Znhit3, H3c2,
Rab11b, Pfas, Rbbp6, Rpl38, Pknox2, Mrps31, Evi5l, Zpr1, Tceal9
